Echogenic intracardiac focus
Homo sapiens, Human Phenotype Ontology gene annotations

A finding of a focus of increased echogenicity upon prenatal ultrasound examination of the fetus. The foci may be present in one or both ventricles. Echogenic intracardiac focus (EICF) is defined as a focus of echogenicity comparable to bone, in the region of the papillary muscle in either or both ventricles of the fetal heart.

Identifier: HP:0010942
Parent terms: is a Abnormal fetal cardiovascular morphology; is a Fetal ultrasound soft marker

Genes with this phenotype in their diseases (2):
- RAC1 (Rac family small GTPase 1): intellectual developmental disorder, autosomal dominant 48 (OMIM:617751, 1/7)
- RYR3 (ryanodine receptor 3): congenital myopathy 20 (OMIM:620310, 1/2)
